# stromal side of plastid thylakoid membrane

Organism: Arabidopsis thaliana
Source: Gene Ontology annotations
Aspect: cellular component
Evidence codes: IBA biological aspect of ancestor; IDA direct assay

The leaflet of the plastid thylakoid membrane that faces the stroma, including any protein embedded in, attached to, or peripherally associated with it.

Genes annotated directly (6):
- AT4G31530 (NAD(P)-binding Rossmann-fold superfamily protein): located in, IDA PMID:32055052
- PDE329 (calcium homeostasis regulator): is active in, IBA | located in, IDA PMID:28522455
- ACA5 (alpha carbonic anhydrase 5): located in, IDA PMID:34512677
- ZKT (protein containing PDZ domain, a K-box domain, and a TPR region): located in, IDA PMID:25587003
- AT2G35410 (RNA-binding (RRM/RBD/RNP motifs) family protein): located in, IDA PMID:32192026
- PTAC16 (plastid transcriptionally active 16): located in, IDA PMID:22616989

Identifier: GO:0098572
Parent terms: is a side of membrane; part of plastid thylakoid membrane
